Organism: Homo sapiens
Source: Harmonizome dataset GeneSigDB Published Gene Signatures
Set type: PubMedID
Association: gene-PubMedID associations by PubMedID of publication reporting gene signature
Measurement: association by data aggregation

Genes (230):
ABTB2, ACTR5, ADRA2B, AFF4, ALKBH2, AMN, ANAPC2, ANKFN1, ARAF, ARF3, ARL6IP4, ASB10, ASF1B, ATP2B2, ATP5MC2, ATP8B1, ATXN7L1, BBS4, BKGD, C12orf76, C3orf36, CABP7, CACUL1, CAMK2G, CAMKK2,
CARMIL2, CASKIN1, CCDC120, CCDC85B, CD320, CD9, CD96, CDK5RAP2, CEACAM4, CFAP91, CFB, CHD7, CHRNB3, CKAP4, CKAP5, CLDN2, CREBZF, CRYGS, CSNK2A1, CTBP2, CYBB, CYP2C9, DGKG, DLC1, DNAAF8,
DNAH9, DRC3, E2F4, EFHC2, EIF4G3, EMC8, EMILIN2, EMP1, EMP2, EMSY, EPO, ERI3, ESR1, FABP3P2, FAM13A-AS1, FCAMR, FMR1NB, FTCD, G3BP1, GABRG3, GLI2, GNAI3, GNAS, GPD1, GPM6A,
GPR101, GPR27, GRK2, GRTP1-AS1, H3-3A, HOOK3, HSDL2, IFNLR1, IFT25, IL17RC, ILF3, ITGA2B, ITPKB, ITPR3, JMJD4, KAZALD1, KCNC2, KERA, KHDRBS1, KHK, KIF26A, KLHL35, KLHL5, LDAH, LDLR,
LINC00523, LRRC40, LRRC4C, LSM11, LURAP1L, LZTS1, MACF1, MAML3, MAN2A1, MAP3K15, MAP4K2, MAP7D2, MAPKAPK3, MBNL3, MICALL2, MIDN, MINK1, MKNK1, MKNK2, MMP11, MRNIP, MRTFB, MTRF1, MYO1B, NAV1,
NCR1, NEO1, NEUROD2, NFIB, NHERF4, NKTR, NKX1-1, NLGN2, NLN, NLRP9, NME7, NOL6, NOTCH3, NR1I3, NUCLEOLIN, NUMA1, ONECUT2, OR2B2, OR8B8, OR8G7P, PADI1, PANK2, PARP6, PBRM1, PCDH18,
PCDHB18P, PHF2, PIAS4, PICSAR, PITHD1, PKLR, PLEKHA4, PLXNB2, PPIL2, PPP1R37, PPP1R7, PRPH2, PSMD7, PTPRD, RABL6, RALGAPB, REPIN1, RGL4, RGS11, RHBG, RIPOR1, RNF40, ROCK1, RSPO4, SBF2,
SCPEP1, SCTR, SDK1, SEMA6A, SENP3, SEZ6L, SFMBT1, SHANK2-AS3, SIAH3, SIGLEC8, SIM1, SLC25A33, SLC26A6, SLC35G1, SLC7A2, SLC8A1, SLCO1B1, SOBP, SPEG, SPON1, ST6GAL2, ST6GALNAC4, STON2, SULF1, TBX2,
TCF7L2, TIAM1, TLK1, TMCC1, TMEM196, TMEM245, TMOD1, TPSAB1, TRBC2, TSPEAR-AS2, TTLL12, TUBB1, TUSC2, UGT8, USP32, USP36, WDR86, WIPF1, XPR1, ZFHX3, ZMYM5, ZNF3, ZNF32-AS3, ZNF468, ZNF506,
ZNF516, ZNF578, ZNF613, ZNF620, ZNF846

Gene list: 21152935-TableS1
Study: PMID:21152935
Link: http://genesigdb.org/genesigdb/signaturedetail.jsp?signatureId=21152935-TableS1
